Organism: Homo sapiens
Source: Enrichr library DisGeNET
Set type: genes associated with a disease
Resource: https://www.disgenet.org

Genes (10):
- FBN2 (fibrillin 2)
- KLHL3 (kelch like family member 3)
- OSR1 (odd-skipped related transcription factor 1)
- PHA2A (Pseudohypoaldosteronism type II (gene A))
- PIEZO2 (piezo type mechanosensitive ion channel component 2)
- REN (renin)
- SLC12A2 (solute carrier family 12 member 2)
- SLC12A3 (solute carrier family 12 member 3)
- WNK1 (WNK lysine deficient protein kinase 1)
- WNK4 (WNK lysine deficient protein kinase 4)

Gene set: ARTHROGRYPOSIS MULTIPLEX CONGENITA, DISTAL, TYPE IIA
